Organism: Homo sapiens
Source: miEAA, TransmiR Transcription factors precursor

microRNAs (84):
- hsa-mir-6777
- hsa-mir-33b
- hsa-mir-6822
- hsa-mir-4687
- hsa-mir-5004
- hsa-mir-6804
- hsa-mir-4690
- hsa-mir-3941
- hsa-mir-1248
- hsa-mir-1271
- hsa-mir-6803
- hsa-mir-941-2
- hsa-mir-503
- hsa-mir-338
- hsa-mir-1234
- hsa-mir-5188
- hsa-mir-4452
- hsa-mir-3128
- hsa-mir-4498
- hsa-mir-6859-3
- hsa-mir-12118
- hsa-mir-6806
- hsa-mir-26b
- hsa-mir-450b
- hsa-mir-5087
- hsa-mir-4731
- hsa-mir-553
- hsa-mir-1225
- hsa-mir-450a-2
- hsa-mir-3115
- hsa-mir-1302-10
- hsa-mir-941-1
- hsa-mir-580
- hsa-mir-939
- hsa-mir-4479
- hsa-mir-4655
- hsa-mir-6853
- hsa-mir-4425
- hsa-mir-3667
- hsa-mir-1470
- hsa-mir-4485
- hsa-mir-146b
- hsa-mir-657
- hsa-mir-941-5
- hsa-mir-548aw
- hsa-mir-3615
- hsa-mir-29c
- hsa-mir-941-4
- hsa-mir-3662
- hsa-mir-941-3
- hsa-mir-6794
- hsa-mir-5690
- hsa-mir-4650-2
- hsa-mir-16-1
- hsa-mir-3648-2
- hsa-mir-2116
- hsa-mir-558
- hsa-mir-450a-1
- hsa-mir-4641
- hsa-mir-548s
- hsa-mir-10396a
- hsa-mir-548a-3
- hsa-mir-542
- hsa-mir-1236
- hsa-mir-6849
- hsa-mir-8057
- hsa-mir-6077
- hsa-mir-15a
- hsa-mir-3160-1
- hsa-mir-6760
- hsa-mir-3944
- hsa-mir-4804
- hsa-mir-6802
- hsa-mir-29b-2
- hsa-mir-4315-2
- hsa-mir-548d-1
- hsa-mir-1244-1
- hsa-mir-6752
- hsa-mir-3201
- hsa-mir-6829
- hsa-mir-4650-1
- hsa-mir-424
- hsa-mir-6852
- hsa-mir-663a

microRNA set: ZBTB17
